Organism: Danio rerio
Source: Alliance of Genome Resources curated wild-type expression
Aspect: zebrafish anatomy

Genes expressed here (32):
- adamts13 (ADAM metallopeptidase with thrombospondin type 1 motif, 13): (Larval:Day 5, RNA in situ) PMID:41051174; (Larval:Protruding-mouth, RNA in situ) PMID:41051174; 1 more
- agr1 (anterior gradient 1): (Larval:Day 5, RNA in situ) PMID:25630240
- anxa1b (annexin A1b): (Larval:Days 7-13, RNA in situ) PMID:25692557
- chst6 (carbohydrate sulfotransferase 6): (Larval:Protruding-mouth, RNA in situ) PMID:39642091
- cldn5a (claudin 5a): (Hatching:Pec-fin, RNA in situ) PMID:20653957
- col6a2 (collagen, type VI, alpha 2): (Larval:Day 5, RNA in situ) PMID:26362255
- col6a4a (collagen, type VI, alpha 4a): (Larval:Day 5, RNA in situ) PMID:26362255
- col6a4b: (Larval:Day 5, RNA in situ) PMID:26362255
- cxadr (CXADR cell adhesion molecule): (Larval:Day 4, immunohistochemistry) PMID:18062954; (Adult, immunohistochemistry) PMID:18062954
- dnajc9 (DnaJ heat shock protein family (Hsp40) member C9): (Larval:Protruding-mouth, immunohistochemistry) PMID:26786512
- fgd (faciogenital dysplasia): (Larval:Days 7-13, RNA in situ) PMID:25692557
- foxc1a (forkhead box C1a): (Larval:Days 7-13, RNA in situ) PMID:25692557
- gsna (gelsolin a): (Adult, RT-PCR) PMID:17548429; (Adult, RT-PCR) PMID:15642334
- gsnb (gelsolin b): (Adult, RT-PCR) PMID:17548429
- guca1c (guanylate cyclase activator 1C): (Adult, immunohistochemistry) PMID:32422965
- jupa (junction plakoglobin a): (Larval:Days 7-13, RNA in situ) PMID:25692557
- kera (keratocan): (Adult, western) PMID:17965408
- krt1-19e (keratin, type 1, 19e): (Adult, RNA in situ) PMID:36388116
- lama1 (laminin subunit alpha 1): (Larval:Protruding-mouth, RNA in situ) PMID:16973147
- lum (lumican): (Larval:Day 5, immunohistochemistry) PMID:33691248
- mab21l1 (mab-21-like 1): (Juvenile:Days 45-89, RNA in situ) PMID:33570754; (Larval:Protruding-mouth, RNA in situ) PMID:33570754; 1 more
- mpzl3 (myelin protein zero-like 3): (Larval:Days 7-13, RNA in situ) PMID:25692557
- nectin1a (nectin cell adhesion molecule 1a): (Larval:Day 5, RNA in situ) PMID:19097185; (Larval:Protruding-mouth, RNA in situ) PMID:19097185
- pikfyve (phosphoinositide kinase, FYVE finger containing): (Larval:Day 5, RNA in situ) PMID:18558518; (Adult, RNA in situ) PMID:18558518
- scin (scinderin): (Adult, RT-PCR) PMID:17548429
- scinla (scinderin like a): (Hatching:Pec-fin, RNA in situ) PMID:12629212; (Larval:Day 6, RNA in situ) PMID:19681161; 11 more
- scinlb (scinderin like b): (Adult, RT-PCR) PMID:17548429; (Juvenile:Days 30-44, RNA in situ) PMID:19681161; 1 more
- sox3 (SRY-box transcription factor 3): (Larval:Days 7-13, RNA in situ) PMID:25692557
- tfap2a (transcription factor AP-2 alpha): (Larval:Days 7-13, RNA in situ) PMID:25692557
- ywhaz (tyrosine 3-monooxygenase/tryptophan 5-monooxygenase activation protein, zeta polypeptide): (Adult, mass spec) PMID:17548429
- zbtb7b (zinc finger and BTB domain containing 7B): (Larval:Days 7-13, RNA in situ) PMID:25692557
- zgc:92380 (zgc:92380): (Larval:Days 7-13, RNA in situ) PMID:25692557

Further genes annotated to more specific terms (39):
- gpatch3 (G-patch domain containing 3)
- pmp22a (peripheral myelin protein 22a)
- fmoda (fibromodulin a)
- cthrc1a (collagen triple helix repeat containing 1a)
- rock2a (rho-associated, coiled-coil containing protein kinase 2a)
- lxn (latexin)
- rpe65a (retinoid isomerohydrolase RPE65 a)
- pfn1 (profilin 1)
- nudt9 (nudix (nucleoside diphosphate linked moiety X)-type motif 9)
- fabp4a (fatty acid binding protein 4a)
- krt5 (keratin 5)
- gmds (GDP-mannose 4,6-dehydratase)
- tnn (tenascin N)
- krt4 (keratin 4)
- zgc:111983 (zgc:111983)
- dbnla (drebrin like a)
- mnmip1 (manchette microtubule inner protein 1)
- krt91 (keratin 91)
- matn4 (matrilin 4)
- ckap4 (cytoskeleton associated protein 4)
- reep3b (receptor accessory protein 3b)
- frzb (frizzled related protein)
- ctps1a (CTP synthase 1a)
- sparc (secreted protein, acidic, cysteine-rich (osteonectin))
- zgc:73226 (zgc:73226)
- mcm7 (minichromosome maintenance complex component 7)
- epcam (epithelial cell adhesion molecule)
- etv4 (ETS variant transcription factor 4)
- dpt (dermatopontin)
- krt97 (keratin 97)
- dcn (decorin)
- icn2 (ictacalcin 2)
- col1a1b (collagen, type I, alpha 1b)
- ctnnb2 (catenin, beta 2)
- pitx2 (paired-like homeodomain 2)
- scel (sciellin)
- pax6a (paired box 6a)
- vim (vimentin)
- pax6b (paired box 6b)

Structure: cornea
Multi-tissue structure that forms the transparent front part of the eye, covering the iris, pupil and anterior chamber.
Identifier: ZFA:0000640
Synonyms: corneas
Parent terms: is a anatomical entity; is a multi-tissue structure; part of anterior segment eye
Child terms with annotated genes: corneal epithelium (35); corneal stroma (6); corneal endothelium (20)
